# GOMF_S_ADENOSYL_L_METHIONINE_BINDING

Organism: Homo sapiens
Source: MSigDB 2026.2.Hs, GO molecular function

S-adenosyl-L-methionine binding

Members (22):
KMT5B ZCCHC4 PRMT1 TFB1M SPOUT1 TSR3 PRMT8 SETD6 TPMT SUV39H2 GNMT FTSJ1 SAMTOR ENSG00000274276 METTL3 KMT5C HEMK2 MOCS1 PCIF1 METTL17 METTL5 CBS

Exact source: GO:1904047
